Organism: Saccharomyces cerevisiae S288C
Source: Saccharomyces Genome Database phenotype annotations

Genes whose perturbation gives this phenotype (1):
- HSP31 (glutathione-independent methylglyoxalase): null, classical genetics PMID:17395014

Phenotype: oxidative stress resistance: decreased (lipid hydroperoxide)
Parent terms: is a oxidative stress resistance: decreased
